Basal encephalocele
Homo sapiens, Human Phenotype Ontology gene annotations

Basal encephalocele is an encephalocele that occurs along the cribriform plate or through the sphenoid bone. The mass may appear in the nasal cavity, nasopharynx, epipharynx, sphenoid sinus, posterior orbit, or pterygopalatine fossa. The important distinction from other types is that no external tumor is visible except in those rare instances of herniations so large that they protrude through the mouth or nares.

Identifier: HP:0011817
Parent terms: is a Encephalocele

Genes with this phenotype in their diseases (1):
- ALX3 (ALX homeobox 3): Frontorhiny (ORPHA:391474, frequent)
